Organism: Homo sapiens
Source: Enrichr library Rummagene signatures
Set type: gene sets mined from supplementary tables of open-access papers
Resource: https://rummagene.com/

Labelled up (11):
ATF3, THBS1, SLC10A6, DUSP1, GADD45G, EGR2, CSRNP1, RND1, LIF, TCIM, TSC22D1

Gene set: PMC8247203-12894 2021 856 MOESM1 ESM.docx-1-Up-regulated Genes Good Prognosis HR 1 Quadratic Down Genes 8
Study: PMC8247203
